Transcription factor: TBX15 (T-box transcription factor 15)
Species: Homo sapiens
Database: ChEA3 tissue library, breast
Content: genes co-expressed with the factor in samples of this tissue

Co-expressed genes (300):
EBF1, CNRIP1, TEK, LPL, LDB2, SERPINF1, ANGPTL2, ENPP2, CHRDL1, DDR2, SLIT3, ECM2, PLPP3, LAMA4, SEMA3G, AOC3, TCN2, NID1, LRP1, PTPRB, FHL1, ACACB, HSPB6, CFD, PLIN1,
ITIH5, ADGRL4, ADAMTS5, NPR1, PDZRN3, CD36, ADGRA2, JCAD, SCARA5, ZBTB47, PKDCC, GSN, DPT, TNS1, PDGFRB, HSPB2-C11orf52, CD34, SERPING1, SVEP1, ADH1B, GPX3, CDH5, CDO1, SIK2, RECK,
EBF3, PLAC9, COL15A1, CLEC3B, HSPA12B, ARHGEF40, PTH1R, ZCCHC24, AQP7, EPAS1, ITGA7, LHFPL6, GYG2, CD300LG, MEOX2, MFAP4, PLPP1, APOLD1, PDE2A, IGF1, PLSCR4, C1QTNF1, TGFBR3, SORBS1, EBF2,
CIDEC, RP5-1052I5.2, CD248, PDK4, GPD1, TNN, CYGB, S1PR1, ECSCR, FMO2, EFEMP2, JAM2, DGAT2, ACVRL1, C1R, LEP, CIDEA, CYYR1, KANK2, FZD4, RGL1, EHD2, ABI3BP, DAAM2, SASH1,
PALM, GIMAP6, KDR, FBLN2, SPARCL1, DCN, BTNL9, DIPK2B, RARRES2, TMEM37, CLEC14A, DEPP1, OLFML1, ROBO4, CFH, CD302, EGFLAM, LYVE1, PALM2AKAP2, PCDH18, ZNF423, GPIHBP1, CD93, ANK2, PCOLCE2,
ADIPOQ, ADAM33, LAMA2, LMOD1, GIMAP8, FSTL1, KLF9, VWF, CCDC80, ANGPTL1, PCDH12, ARHGAP31, HSPB7, GALNT15, COL4A2, CCDC69, KCNIP2, VEGFD, GDF10, COL4A1, CTIF, MOCS1, ARHGEF15, RAMP2, TIE1,
PALMD, MGLL, EDNRB, TNS2, FOLR2, CLDN5, C1S, ENG, ACVR1C, ISLR, AL513122.2, FILIP1L, CCL14, C14orf180, DENND5A, NPR2, ITSN1, SPTBN1, GJA4, IGSF10, OGN, TCF4, SPRY1, EPB41L2, ADAMTS2,
RAB3IL1, COL6A6, CYBRD1, KCTD12, ADRA2A, PODN, AQP7P1, AQP1, ABL1, SCN4B, PECAM1, TMEM204, TNXB, TRARG1, KANK3, SYNPO, LILRB5, SKI, RASIP1, PNMA8B, CPXM2, SCN4A, PHLDB1, RBP4, PLVAP,
MEOX1, CXCL12, TLN2, HSPG2, FAM13C, NOTCH4, GYPC, TIMP2, ALDH2, DCHS1, ATOH8, SLC19A3, GPAM, FAM162B, ADCY4, MRGPRF, ITGA1, FXYD1, H6PD, LIPE, CNTFR, FBXL7, GAS1, MCAM, RPS6KA2,
PEAR1, RHOJ, AC255361.1, CPM, ZEB1, HIC1, COL6A1, PDGFRA, GIMAP1-GIMAP5, FBLN5, FLT1, PLPP7, PLXNA4, GPR34, DHDDS, PCOLCE, LIFR, CYB5R3, PTPRM, SNED1, LIMS2, PDGFD, ARHGEF25, FBN1, SELENON,
FERMT2, ENPEP, NID2, ACADS, CRHBP, IL1R1, RERE, ZDHHC1, MMP19, FNDC4, AFAP1L1, PTPRS, MMP2, A2M, SNTA1, CPZ, STAT5A, RASGRF2, PLAGL1, THBS4, DLL4, OLFML2A, COL5A3, ASPNAT, EMCN,
DOCK11, CCDC3, ABCA8, PPP1R1A, HEPN1, CRTC3, RUNX1T1, FCGRT, CAVIN1, FES, F8, CEBPA, FABP4, CPED1, PFKFB1, PDE1A, CBX7, ARHGEF6, CES1, GALNT16, RNASE1, SPARC, RAI2, PDGFRL, DTX1
